Compound: bufuralol
Species: Homo sapiens
Database: DrugCentral

Targets (4):
- ABCB1 (ATP binding cassette subfamily B member 1): transporter
- ADRB1 (adrenoceptor beta 1): pKi 8.2; gpcr
- ADRB2 (adrenoceptor beta 2): pKi 8.8; gpcr
- CYP2D6 (cytochrome P450 family 2 subfamily D member 6 (gene/pseudogene)): pKs 4.59; enzyme
